Organism: Drosophila melanogaster
Source: Alliance of Genome Resources curated wild-type expression

Genes expressed here (8):
- 5-HT2A (5-hydroxytryptamine (serotonin) receptor 2A): (adult stage, in situ reporter) PMID:17443822
- ccb (central complex broad): (adult stage, in situ reporter) PMID:24605774
- Dop1R1 (Dopamine 1-like receptor 1): (adult stage, in situ reporter) PMID:20376353
- oc (ocelliless): (adult stage, immunohistochemistry) PMID:18241855
- pdm3 (pou domain motif 3): (adult stage, immunohistochemistry) PMID:22190420; (adult stage, in situ reporter) PMID:22190420
- Poxn (Pox neuro): (adult stage, in situ reporter) PMID:30546298
- PyK (Pyruvate kinase): (adult stage, immunohistochemistry) PMID:29477608
- Sema1a (Semaphorin 1a): (adult stage, in situ reporter) PMID:28632130

Further genes annotated to more specific terms (11):
- 5-HT7 (5-hydroxytryptamine (serotonin) receptor 7)
- Alp4 (Alkaline phosphatase 4)
- ChAT (Choline acetyltransferase)
- D (Dichaete)
- drk (downstream of receptor kinase)
- FMRFa (FMRFamide)
- ftz (fushi tarazu)
- hec (hector)
- lilli (lilliputian)
- Nmdar2 (NMDA receptor 2)
- SLC5A11 (Sodium/solute co-transporter-like 5A11)

Structure: adult ellipsoid body R-neuron
Ring neuron that develops from the DALv2 neuroblast during the larval stage (Lovick et al., 2017; Omoto et al., 2018; Bridi et al., 2019). Its small soma is located in a cluster just dorsolateral to the antennal lobe and ventrolateral to the lateral accessory lobe (LAL) (Hanesch et al., 1989). There are approximately 150 R-neurons per hemisphere, making them more abundant than the extrinsic ring neurons (Omoto et al., 2018). They have projections that extend dorsoposteriorly, branching off localized neurites with postsynaptic terminals into the bulb or, less frequently, the LAL (Young and Armstrong, 2010; Omoto et al., 2018). They enter the lateral ellipsoid fascicle, and via a circular process, terminate medially into the ellipsoid body (EB) (Omoto et al., 2018). In the EB, distal neurites of R-neurons either project centrifugally (inside-out) or centripetally (outside-in) (Omoto et al., 2018) and have presynaptic terminals there (Young and Armstrong, 2010). They are GABAergic (Bridi et al., 2019). All subtypes have functions in regulating sleep (Yan et al., 2023).
Identifier: FBbt:00007507
Synonyms: ER; ER-neuron; LTR-EB; R neuron; R-cell; R-neuron
Parent terms: is a adult ellipsoid body ring neuron; is a secondary neuron; is a adult EBa1 lineage neuron; is a adult GABAergic neuron
Child terms with annotated genes: adult ellipsoid body ring neuron R1 (3); adult ellipsoid body ring neuron R2 (5); adult ellipsoid body ring neuron R3 (6); adult ellipsoid body ring neuron R4 (13)
